Organism: Homo sapiens
Source: Harmonizome dataset Pathway Commons Protein-Protein Interactions
Set type: interacting protein
Association: protein-protein associations from low-throughput or high-throughput protein-protein interaction data
Measurement: association by data aggregation

Genes (103):
ADAM15, ADAM23, AKT1, ANGPTL3, ANKS1B, ARF6, CAPN1, CCN3, CD36, CD47, CD9, CDC42, CDKN1B, CIB1, COL1A2, COL4A3, COL6A3, CRK, CSF1, CTSG, DAB1, DAB2, DOK1, EPHA2, EPS8,
F11R, F2, FBLN2, FCER2, FGA, FGF2, FGG, FLNA, FLNB, FN1, FYN, GSN, GULP1, HSP90AA1, IGF1, IGF1R, ILK, IRS1, ITGA2, ITGA2B, ITGA5, ITGAV, ITGB1, ITGB3BP, KDR,
LAMA4, LRP1, LYN, MAP3K1, MAP3K14, MAPK1, MAPK3, MAPK8IP1, MYO10, NID1, NUMB, P2RY2, PDGFRA, PDGFRB, PDPK1, PECAM1, PI4KA, PI4KB, PIK3C2A, PIK3CA, PIK3R1, PIP5K1A, PIP5K1B, PIP5K1C, PITPNA,
PLPP3, PTK2, PTK2B, PTPN1, PTPN11, PTPRZ1, PXN, RABGAP1, RAC1, RGS12, RHOA, RHOB, RHOC, SHB, SHC1, SPP1, SRC, SYK, TGM2, THBS1, THY1, TLN1, TNS2, UBQLN1, VAV3,
VEGFA, VTN, VWF

Gene list: ITGB3
integrin, beta 3 (platelet glycoprotein IIIa, antigen CD61). The ITGB3 protein product is the integrin beta chain beta 3. Integrins are integral cell-surface proteins composed of an alpha chain and a beta chain. A given chain may combine with multiple partners resulting in different integrins. Integrin beta 3 is found along with the alpha IIb chain in platelets. Integrins are known to participate in cell adhesion as well as cell-surface mediated signalling. [provided by RefSeq, Jul 2008] (NCBI Entrez Gene Database, 3690)
Link: http://www.ncbi.nlm.nih.gov/gene/3690
